BDNF
Mus musculus, Institute of Bioinformatics, Enrichment Map gene sets

Note: members projected from human orthologs

Genes (18):
Mapk7 Plcg1 Shc4 Akt1 Ntrk1 Gsk3b Irs2 Mapk1 Raf1 Foxo3 Mapk9 Mapk3 Shc1 Ptk2b Irs1 Elk1 Mapk8 Ntrk2
